Organism: Sus scrofa
Source: Gene Ontology annotations
Aspect: biological process
Evidence codes: IEA electronic annotation

Genes annotated directly (1):
- PSAPL1 (prosaposin like 1): involved in, IEA

GO term: epithelial cell differentiation involved in prostate gland development
The process in which a relatively unspecialized cell acquires specialized features of an epithelial cell of the prostate gland.
Identifier: GO:0060742
Parent terms: is a developmental process involved in reproduction; is a epithelial cell differentiation; part of prostate gland development
